GO term: endoplasmic reticulum membrane organization
Species: Canis lupus familiaris
Database: Gene Ontology annotations
Description: A process that is carried out at the cellular level which results in the assembly, arrangement of constituent parts, or disassembly of an endoplasmic reticulum membrane.
Identifier: GO:0090158
Synonyms: endoplasmic reticulum membrane organisation
Parent terms: is a membrane organization; part of endoplasmic reticulum organization
Child terms with annotated genes: endoplasmic reticulum membrane fusion (4); endoplasmic reticulum tubular network membrane organization (8)
Aspect: biological process
Evidence codes: IBA biological aspect of ancestor; IEA electronic annotation

Genes annotated directly (4):
- LPCAT3 (lysophosphatidylcholine acyltransferase 3): involved in, IEA
- STEEP1 (STING1 ER exit protein 1): involved in, IBA; IEA
- STX18 (syntaxin 18): involved in, IEA
- VAPB (VAMP associated protein B and C): involved in, IBA; IEA

Further genes annotated to more specific terms (10):
- ARL6IP1 (ARL6 interacting reticulophagy regulator 1)
- ATL1 (atlastin GTPase 1)
- ATL2 (atlastin GTPase 2)
- ATL3 (atlastin GTPase 3)
- BNIP1 (BCL2 interacting protein 1)
- RTN1 (reticulon 1)
- RTN2 (reticulon 2)
- RTN3 (reticulon 3)
- RTN4 (reticulon 4)
- VCPIP1 (valosin containing protein interacting protein 1)
